Transcription factor: FAR1 (AT4G15090)
Species: Arabidopsis thaliana
Database: AGRIS AtRegNet

Confirmed direct targets, activated (2):
ELF4, ABI5
